Relations of Homo sapiens PRKACA in MSigDB transcription factor motif sets, through Pathway Commons

PRKACA has its expression controlled by E2F1; E4F1; EGR1; EGR3; ETS1; ETS2; ETV7; FOXF2; GABPA; GABPB2; HNF4A; IRF1; JUN; MAZ; MYB; MYOD1; MYOG; NF1; NHLH1; NR1H4; PITX2; PRRX2; REPIN1; RFX1; RUNX1.
PRKACA has its expression controlled by SP1; STAT1; STAT2; TCF3; TFAP4; TFCP2; TLX2; VSX1; YY1; ZBTB18; ZEB1.